# ZBTB12 (zinc finger and BTB domain containing 12)

Organism: Homo sapiens
Source: ChEA3 tissue library, adipose
Content: genes co-expressed with the factor in samples of this tissue

Co-expressed genes (300):
SOX12, NAT14, SERPINH1, C17orf100, PIK3R2, NRSN2, PYCR1, RAVER1, PLOD3, MAGED4B, GPSM1, POFUT2, TEKTIP1, CKAP4, ITM2C, MAGED1, NT5DC2, SEC61A1, ZNF628, ZFP69B, EMILIN1, P4HB, RTL8B, GANAB, FKBP10,
CANT1, FOXD1, KLF16, CPLANE2, CHPF2, TCF3, MBOAT7, PFN2, ARHGAP39, SHMT2, LOXL1, GRIN2D, ERCC2, NCDN, PLOD1, CARM1, FZD2, ELK1, SLC35B2, TMEM240, RAB34, ACTN1, GALNT2, GPX8, VARS1,
PRMT6, DDOST, LRRC42, BAX, IGF2BP1, MEX3A, PDLIM4, P3H1, TTYH3, IGF2BP2, PRAF2, IGF2BP3, SPINDOC, HCN2, B3GNT9, PCOLCE, P3H3, SLC39A13, AJUBA, MGAT4B, SLC35A2, MYPOP, RELL2, DAP, PRKCSH,
IRAK1, AFAP1, LLGL1, GARS1, SPRN, CALU, ZNF668, POGLUT2, TSSK5P, SH3GL1, RAI14, CNN2, AC018755.16, CDC42EP5, GOT2, REXO4, CNTNAP1, MRC2, TAF6, ADAMTS13, GJD3, PDLIM7, AGRN, CERCAM, PTK7,
UBFD1, OSTC, TWNK, FNDC10, CCDC8, ZNRF2P1, SSR4P1, TPM2, CBARP, MAGED4, WASF1, NSMF, RP13-608F4.5, ASIC1, SLC6A9, FBXW9, CBX8, MARVELD1, TMEM263, FAM53A, AC112497.1, BASP1, ANKRD34A, FKRP, SH3PXD2A,
DNAAF5, KCTD17, ZNF408, TLCD3A, TRIM62, P3H4, KCTD5, CLSTN1, GPC1, TM9SF1, LRRC59, ADAT3, CHST10, NAB2, KIF3C, COL6A1, FAM3C2P, COL1A2, ZNF579, NUDT11, VAV2, AJM1, UBE2Z, DUX4L26, G6PD,
CNP, MFAP2, CREB3L1, SEPTIN9, ENTREP3, ARSJ, KHSRP, TRAF7, RRS1, SPATC1L, GNB3, BMP1, MAMSTR, PLIN3, DKK3, PLXNB2, SLC1A5, SYDE1, KDELR2, COL1A1, BCAR1, AP3D1, STT3A, ARL9, SPATA2,
CTD-2616J11.11, ZYX, AP2A1, NACC1, COLGALT1, CTPS1, SIGMAR1, S100A3, PPP6R1, TMEM198, TMED3, COL5A1, FBLIM1, DDAH1, SPOCK1, PIP5K1C, SMARCA1, CHST14, PSAT1, VASN, SEC24D, EMP3, ARFGAP1, THAP10, SIRT6,
SZRD1, PHF23, PHLDA2, RP11-359E7.3, PRKCA, NIPSNAP1, RPL29P19, CFAP119, B4GALNT4, TARS1, ALG1L6P, ARMCX2, HM13, SERP2, GPX7, PTBP1, PPP5C, MEIS3, TMEM115, ULBP2, CD276, ADM2, SMPD1, ARHGEF18, DZIP1,
EVA1B, NIBAN2, ELOVL4, NEK6, C9orf50, MINAR1, CHPF, DEPDC7, SDF4, BRSK1, FHL3, AHRR, ZNF560, CCNE1, PRSS12, TFG, NCS1, F2R, TSPAN5, RPS2, LRP10, HOMER3, SLC4A2, DVL2, MYDGF,
SCRN1, HIRA, TGFB1I1, ZNF497, KLHL17, NOMO1, PRELID3A, ZNF425, HHIPL1, U2AF2, CBS, COMT, HK1, LSM14B, TMEM171, SLC7A1, THSD4, COL3A1, SCARF2, TRAM2, TMEM79, LMAN2, PLXNA1, TOR1A, REXO2,
WDR1, ERBB2, MARS1, DYNLT2B, MAN1B1, EVI5L, DAPK3, CCR10, RRBP1, RAB11FIP5, SLC39A7, COL6A2, TRAF4, TRPV4, ZMYND19, MIF, PDIA4, TSPAN17, SIX2, SEC13, PRR22, FN1, MTHFD2, TMEM250, SHISA4
